Gene set: posteromedial visual area, layer 6b
Species: Mus musculus
Database: Enrichr library Allen Brain Atlas
Set type: genes expressed above or below the brain average in a brain structure
Resource: http://www.brain-map.org/

Up-regulated or higher (301):
Ephb3, Irf5, Rprm, Erg, Ccl4, Arfip2, Wbp2, G3bp2, Iyd, Noazfp, Meis3, Macc1, Per1, Gadd45g, Acsm5, Tpbg, Nr3c1, Mef2d, Stac2, Tceal9, Satb1, Rgl2, Lipm, Lpcat3, Sh3bp5l,
Nfrkb, Rxrg, Ncald, Zbtb45, Eif2ak4, Tatdn2, Ptbp1, Rbm18, Psd3, Sema3e, Catsperb, Tnrc6b, Pou4f2, Cercam, Il20rb, Khdrbs2, Kcnk2, Hrh1, Hoxc10, Emx1, Actg2, Slc31a2, Ppm1b, Fgf4, Cpt1c,
Pde3b, Pex10, Pitx3, KIAA1107, Gxylt2, Atp1a1, Tab3, Casz1, Arhgap31, Limch1, Zfp507, Cdh20, Grm3, Mrps34, Fbln2, Btbd7, Mns1, Adamts9, Npas4, Sphk2, Polr3gl, Tbc1d24, Tle3, Cntn3, Enpp6,
Gps2, Tle4, Ift54, Raph1, Ppid, Nudt16l1, Itga4, Ddx42, Rag1, Efhd2, Chrm4, Olfm1, Rpgrip1, Pcdha12, Ccn1, Lhx4, Trafd1, Khdrbs3, Gng12, Rad21, Usp2, Pknox2, Ddx50, E2f1, Ccl24,
Mmp16, Tnmd, Mphosph6, Arhgap28, Plxna2, Zfp750, Vgll4, Ccn2, Klf9, Or2t1, Slc35a1, Ccl20, Chuk, Grk3, Sdk2, Abcb6, Rnf24, Aldh6a1, Mrpl1, Arhgap26, Chmp4c, Ly6d, Dlx3, Hp1bp3, Erf,
Rxfp1, HIST2H2BF, Rbm6, Sun1, Atp8b2, Med1, Ddrgk1, Slc1a2, Hsd17b12, Ing5, Myl4, Col5a1, Pop4, Pcdhb4, Midn, Spib, Ssr2, Golt1b, Ube2w, Net1, Rorb, LOC102723903, E2f8, Tanc2, Nell1,
Acsl1, Rp9, Foxd1, B3galt2, Glod5, Hdhd5, Atp7a, Arl1, Polr3c, Ppm1m, Ak2, Ptk7, Gga2, Sp110, Ints5, Map3k5, Mageh1, Afap1, Nfix, Mettl6, Sirpa, Lpar5, Fbxl16, Cdh18, Trak2,
Abra, Cdh2, Pdlim1, Nr4a1, Ticam2, Dsg1a, Arhgap25, Clstn2, Pcdha11, Hsd17b6, Hic1, Slc60a1, Myh4, Tmem240, C9ORF16, Ralgapb, Bmal1, Ppp1r12a, Pacs1, FCGR1A, Dll4, Ube2c, Slc35b3, Napa, Ca1,
Adamts4, Doc2a, Bmp3, Mmp17, Rnf43, Trib1, Cd1d1, Gale, Rab11fip4, Papola, Tdrd1, Mast2, Lratd2, Ppib, Lrrc19, Msn, Hdlbp, Igsf21, Mrpl11, Flt3l, Dok5, Snrnp25, Dkk3, Rbsn, Sema3g,
Tardbp, Gas1, C8ORF34, Ccnyl1, Stc2, Atf5, Psmd7, Nr4a3, Carf, Nudt4, Igsf9b, Fzd7, Dhh, Gpi1, Rell1, Tlcd3b, Arnt, Ankmy2, Stx1b, Cnbp, Rhbdl3, Tusc1, Klc1, Gadd45b, Commd7,
Hdgf, Vps37b, Slc7a8, Prrg3, Sfrp5, Igfbp4, Ephb6, Slamf6, Gnb2, Ier5, Slc4a10, SAA2-SAA4, Mta2, H2bc4, Trhde, Slc8a1, Bdh2, Dolpp1, Mfsd2b, ACSM2A, Arc, Bax, Fos, Stk35, Rab26,
Usp36, Frmd6, Cnot7, Pik3r1, Slc17a3, Adgrv1, Tkfc, Man1c1, Pip5k1c, Gdf7, Pcdha9, Tmie, Klf4, Il1f10, Mapk10, Mical2, Dennd5b, Xab2, Cd34, ISY1-RAB43, Fgf1, Osbpl10, B3galt1, Xrcc3, Hmgcr,
Septin9

Down-regulated or lower (300):
Ndufaf1, Dctd, Nek5, Cd4, Spr, Gtf3c5, Eif2b3, Ralb, Zfp608, Slc67a2, Uso1, Atox1, Cdkal1, Vsig8, Bbox1, Sh2d1b1, Psmg2, Mrgpre, Foxn2, Patz1, Pdcl2, Mip, Pecr, Ebf3, Tcea3,
Kpna7, Tent5b, Lrch1, Dmbt1, Fmnl3, Nod2, Or4k5, Srd5a3, Cxcl3, Kti12, LOC100506944, Rtl3, Scpep1, Pdc, Pde8a, Crtap, Slc5a9, Mepce, Pdcd6, Mmp7, Rc3h1, Lat2, Lgr5, Trarg1, Qrsl1,
Accs, Rtn4ip1, Ctla4, Steap3, Pigk, Bphl, Mettl21a, Rpl7l1, Vps4b, Mospd1, Mcm8, Cdr2, Birc5, Laptm5, Itga8, Snrnp48, Chst3, Fbxo24, Emilin2, Nat1, Sox15, Nkain2, Hacd4, Tmem176a, Lsm2,
Lrrc27, Uts2r, LOC728637, Jkamp, Mreg, Eci1, Ift52, Qtgal, Micall2, Etfdh, Card9, Hdx, C5ORF30, Cntln, Zmpste24, Wdr55, Slc38a10, Ddx60, Nat10, Odf2l, Scamp2, Adhfe1, C16ORF54, Ptpn22, Rag2,
Mapk1ip1l, Garin5a, SULT1C3, Sned1, Ostm1, C20ORF96, Styxl1, Scand1, Tpcn2, Zfp503, Cib4, Mttp, Gpr107, Gpn3, Plg, Isg20, Mettl1, OR7C1, Pals1, Evx2, Greb1l, TNFRSF10A, Rpgrip1l, Aen, Armc3,
Rpp21, Esrp1, ZNF627, Abhd4, Crat, Izumo1r, Tll2, Gkap1, Polr3e, Ufsp1, Hpcal1, Sycp3, Sfrp2, Mrpl50, Enox2, Liph, Aurkb, Emilin3, C8ORF58, Nrip2, Zfp521, Fmo5, Dck, Tmem171, UGT1A4,
Ms4a7, Pax2, Decr1, Fastkd2, Adamts18, Eml6, Acacb, Mia2, Col2a1, Trp53i13, Glo1, TAS2R16, Mogat2, Hmgxb4, Plpp4, Nucb1, Fbxl13, Dmbx1, Lgals8, Lox, Mylk, Fign, Gast, Hyal1, Tfpi,
Pou4f1, Hck, Ttc21a, Rbm11, Fbxl4, Usp18, Mrpl12, Emg1, Pik3ap1, Coq7, Slc1a6, Ccne2, Rpp30, Stk32a, Adat1, Rab44, Scara5, Krtcap2, Rsbn1l, Calr3, Dtd1, Mpnd, Lmcd1, Cimap1d, Tmpo,
Rala, Iqcf1, Fkbp11, Slc4a2, Tmem212, Plekhf2, Itpkb, Eml3, Dach2, Mrpl19, Zng1, Idh2, Unc119, Mrgprx3-ps, Dennd1b, Rtp1, Cst8, Tbc1d10c, Eif4enif1, Dram1, Adra2c, Pld5, Gstm2, Mmp15, Col9a1,
Oxsr1, Fanci, Fhad1, Gstcd, Hmcn1, Tmem106c, Pigl, Dydc2, Fig4, Tgfbr2, Zbtb49, Cep290, Zfp879, Timm23, Gemin5, Cox10, Grhl2, Slc38a1, Pla1a, Pdk4, Hpn, Hmga1, Bmx, Gli1, Ifngr2,
Nsrp1, Ublcp1, Avpr2, Tyw3, Adam28, Apoc2, Unc5cl, Bet1, Gpx2, Zfand2a, Zfp296, C1ORF74, Mageb1, G6pc1, C2ORF44, NAT6, C10ORF62, Gnpda2, Ptrh2, Itgb1bp1, Oc90, Tmprss5, Hbegf, Glt6d1, Arl9,
Hcn3, Ttc9c, G6pdx, LOC101929469, Fah, Lypd4, Vars1, Tektl1, Nubp2, Mpzl3, Cep164, Tmem79, Micos10, Wfdc1, Ankfn1, Rassf4, Eno4, Cd300lg, Sync, C20ORF196, Col15a1, Kctd21, Trmt11, Mrpl21, Xirp2
